Disease: spermatic cord torsion
Species: Xenopus tropicalis
Database: Alliance of Genome Resources disease annotations
Description: The twisting of the SPERMATIC CORD due to an anatomical abnormality that left the TESTIS mobile and dangling in the SCROTUM. The initial effect of testicular torsion is obstruction of venous return. Depending on the duration and degree of cord rotation, testicular symptoms range from EDEMA to interrupted arterial flow and testicular pain. If blood flow to testis is absent for 4 to 6 h, SPERMATOGENESIS may be permanently lost.
Identifier: DOID:11996
Synonyms: spermatic cord torsions; testicular torsion; testicular torsions; torsion of testicle; torsion of testicular cord; torsion of testis
Parent terms: is a testicular disease; is a male reproductive system disease
Evidence codes: IEA electronic annotation

Associated genes (2):
- casp3.2 (caspase 3, gene 2): marker via orthology, IEA based on Casp3 (Rno)
- gpx3 (glutathione peroxidase 3): marker via orthology, IEA based on Gpx3 (Rno)
